Organism: Homo sapiens
Source: ChEA3 tissue library, lung
Content: genes co-expressed with the factor in samples of this tissue

Co-expressed genes (300):
ZNF713, ZBTB8B, ZNF765, KIR3DX1, CA5A, NIBAN3, CCDC122, ADCY2, MTRFR, MCF2L2, ZNF793, GYG2P1, CFAP92, RPS6KA5, FAM221A, ZNF665, FRRS1L, MGAT4C, RP5-1000K24.2, ZNF519, RP11-307A17.2, NANOG, HINFP, RAD51D, KCNB1,
RP11-308D16.2, ASB3, CRYBB2P1, ZKSCAN3, ACOT11, XKR9, CYB5R5, SLC35E3, MAB21L3, ZNF788P, ZNF850, PCDHA4, C2orf81, CCDC90B, C4orf36, HELB, C15orf40, PDE12, RP11-10O17.1, SLC13A5, SPC25, RP11-153M7.3, ALG11, AC008565.1, ZNF675,
TCAF2, ZNF383, C12orf60, OPRM1, MED9, HTN1, L2HGDH, METTL21A, TSSC2, CHST12, EYS, AC008072.1, ACSM2B, PKD1L2, LRRC57, HERC2P5, IGHVII-30-43, HERC2P8, GNRHR2, SERPINA10, NOS1, MYO15A, ABRAXAS1, RDH16, LRRTM4,
GSG1, PDE6A, PGM5P2, ZNF506, TMEM212, WTIP, ZNF670-ZNF695, FGF13, MYLK3, CYSLTR1, ZNF426, TMEM182, GADL1, HAMP, FAM153B, KIAA2012, TBC1D32, CCDC30, ZNF844, RP11-74M13.4, ZNF493, CTC-281F24.3, AL023806.1, PARP15, DPY19L2P2,
GLIPR1L2, RP1-76C18.1, UNC80, MTO1, CFAP97D1, SHC4, A1BG, FAM228B, REXO1L1P, GABPB2, SULT1B1, LDHAL6CP, MROH7, ATP9B, ZNF562, CYB5R4, HLA-L, ACSM2A, ZNF445, OPHN1, ADAMTSL3, PLEKHD1, ORC4, TSLIG3C, CCDC125,
ATP10B, BLOC1S6, SFXN2, OR4A14P, ZNF471, TRPM3, TPH2, TBC1D8B, RGMA, INO80C, DNTTIP2, KLHL33, TPTE2P2, ZNF549, KIAA1328, ZNF568, ANKLE1, TMEM45A, SPINK9, RP11-111M22.2, ZC3H11D, EFCAB3, TRIM73, ZNF273, SLC27A5,
CFAP69, SLCO1A2, KPNA5, CFAP54, POTEC, ZSCAN30, GPR155, CEP43, RP1L1, UTS2B, FBXO24, SLC9A4, PPP5D1P, C2orf92, SNX29P2, MIPOL1, SLC22A25, PACRGL, RASEF, CLN5, CCDC169, ZNF169, ZNF891, ABHD12B, C4BPB,
NXNL2, RP11-192H23.4, RP11-526A4.1, APOL4, TCTN1, HYKK, CYP3A5, EIF4E, RP11-536C10.3, SPP2, WDPCP, XKR4, ZNF556, TCF23, NEGR1, RP11-402K9.1, AC156455.2, EPPIN, ZNF785, IGFL4, HTN3, FSIP2, UGT8, CDH8, LINC02898,
GOLGA8R, CTD-2554C21.2, STK33, FAM241A, CECR7, FAM47E, USP33, FTO, CES3, KCNV1, RILPL2, ERVW-1, SLC7A14, RP11-586D19.1, AC073333.1, NME7, AP002962.1, CT476828.20, HTRA4, SCAND2P, SSBP2, ANKRD20A3P, ACBD7, FRK, FLG2,
OPRD1, SKINT1L, ZNF480, RP11-169L17.3, CATSPERG, SRD5A1, REDIC1, INTU, GALR1, AC008132.13, MYT1L, ASPA, OR7E94P, BBS5, RNF115, TOGARAM2, CYP46A1, C2CD3, GOLGA8F, CHP2, FBXO15, RP11-331G2.6, GRIN2B, RP11-47I22.4, TECRL,
AC004813.1, LCLAT1, CT476828.21, CT476828.5, MYORG, PPIP5K2, RP11-432M8.5, SLC26A8, MORC4, ODF2L, ZFP14, ZNF382, KCNK6, THUMPD1, DUX4L19, CYB561A3, CCDC144A, NEDD4, CDKL5, RP11-226E21.4, ABCC9, TAF8, RILPL1, STK3, SPTLC3,
TMEM192, GTF2IP13, CHRNA7, FOXD4L5, POU5F2, ETFB, ASTN2, NOPCHAP1, HSD17B2, ANKRD30BP2, ANKRD20A8P, BCAS4, CYP27C1, RPAP2, COL28A1, GABRG3, ZNF429, RP11-646I6.3, NFX1, DYNAP, ZNF585A, USP17L11, ABCA9, ZNF37BP, PGBD2

Transcription factor: ZNF766 (zinc finger protein 766)
